Organism: Mus musculus
Source: DIANA-TarBase v9

Targets supported by HITS-CLIP (149):
- Hnrnpa0 (heterogeneous nuclear ribonucleoprotein A0)
- Atosb (atos homolog B)
- Zbtb41 (zinc finger and BTB domain containing 41)
- Nf1 (neurofibromin 1)
- Ssr1 (signal sequence receptor, alpha)
- Dot1l (DOT1 like histone lysine methyltransferase)
- Top2a (topoisomerase (DNA) II alpha)
- Jmy (junction-mediating and regulatory protein)
- Itsn2 (intersectin 2)
- Copg2 (coatomer protein complex, subunit gamma 2)
- Mef2a (myocyte enhancer factor 2A)
- Dph6 (diphthamine biosynthesis 6)
- Zfc3h1 (zinc finger, C3H1-type containing)
- Ttc7b (tetratricopeptide repeat domain 7B)
- Sun1 (Sad1 and UNC84 domain containing 1)
- Hp1bp3 (heterochromatin protein 1, binding protein 3)
- Hnrnpll (heterogeneous nuclear ribonucleoprotein L-like)
- Elf1 (E74 like ETS transcription factor 1)
- Cep295 (centrosomal protein 295)
- Rbbp6 (retinoblastoma binding protein 6, ubiquitin ligase)
- Ccdc186 (coiled-coil domain containing 186)
- Ddx17 (DEAD box helicase 17)
- Hook1 (hook microtubule tethering protein 1)
- Dnah8 (dynein, axonemal, heavy chain 8)
- Tnpo1 (transportin 1)
- Svil (supervillin)
- Exosc8 (exosome component 8)
- Ppp1r16b (protein phosphatase 1, regulatory subunit 16B)
- Acsl4 (acyl-CoA synthetase long-chain family member 4)
- Ino80d (INO80 complex subunit D)
- Fam168b (family with sequence similarity 168, member B)
- Zmym2 (zinc finger, MYM-type 2)
- Ubqln1 (ubiquilin 1)
- Hspa4 (heat shock protein family A (Hsp70) member 4)
- Ctnnb1 (catenin beta 1)
- Cluh (clustered mitochondria homolog)
- Pnrc1 (proline-rich nuclear receptor coactivator 1)
- Srrm1 (serine/arginine repetitive matrix 1)
- Usp9x (ubiquitin specific peptidase 9, X chromosome)
- Etf1 (eukaryotic translation termination factor 1)
- Ccnl1 (cyclin L1)
- Gsk3b (glycogen synthase kinase 3 beta)
- Fhip2a (FHF complex subunit HOOK interacting protein 2A)
- Ankrd17 (ankyrin repeat domain 17)
- Kif15 (kinesin family member 15)
- Fnip1 (folliculin interacting protein 1)
- Rif1 (replication timing regulatory factor 1)
- Fam111a (family with sequence similarity 111, member A)
- Egr3 (early growth response 3)
- Ppp1r21 (protein phosphatase 1, regulatory subunit 21)
- Smurf2 (SMAD specific E3 ubiquitin protein ligase 2)
- Prkar1a (protein kinase, cAMP dependent regulatory, type I, alpha)
- Ppp2r2a (protein phosphatase 2, regulatory subunit B, alpha)
- Cep55 (centrosomal protein 55)
- Cdk17 (cyclin dependent kinase 17)
- Gtf2b (general transcription factor IIB)
- Gosr1 (golgi SNAP receptor complex member 1)
- Dock11 (dedicator of cytokinesis 11)
- Zkscan6 (zinc finger with KRAB and SCAN domains 6)
- Usp34 (ubiquitin specific peptidase 34)
- Cxcr4 (C-X-C motif chemokine receptor 4)
- Ogt (O-linked N-acetylglucosamine (GlcNAc) transferase (UDP-N-acetylglucosamine:polypeptide-N-acetylglucosaminyl transferase))
- Eif4h (eukaryotic translation initiation factor 4H)
- Xpr1 (xenotropic and polytropic retrovirus receptor 1)
- Etfdh (electron transferring flavoprotein, dehydrogenase)
- Ppm1a (protein phosphatase 1A, magnesium dependent, alpha isoform)
- Add3 (adducin 3)
- Cwc22 (CWC22 spliceosome-associated protein)
- Ifrd1 (interferon-related developmental regulator 1)
- Sec24a (SEC24 homolog A, COPII coat complex component)
- Cip2a (cell proliferation regulating inhibitor of protein phosphatase 2A)
- Aebp2 (AE binding protein 2)
- Nab2 (Ngfi-A binding protein 2)
- Filip1l (filamin A interacting protein 1-like)
- Zbtb34 (zinc finger and BTB domain containing 34)
- Birc6 (baculoviral IAP repeat-containing 6)
- Nup88 (nucleoporin 88)
- Fam133b (family with sequence similarity 133, member B)
- Alcam (activated leukocyte cell adhesion molecule)
- Prmt9 (protein arginine methyltransferase 9)
- Sec63 (SEC63 homolog, protein translocation regulator)
- Gfpt1 (glutamine fructose-6-phosphate transaminase 1)
- Eif5 (eukaryotic translation initiation factor 5)
- Mad2l1 (MAD2 mitotic arrest deficient-like 1)
- Pum1 (pumilio RNA-binding family member 1)
- Tfrc (transferrin receptor)
- Mybl1 (Myb proto-oncogene like 1)
- Zfp280c (zinc finger protein 280C)
- Vps11 (VPS11, CORVET/HOPS core subunit)
- Cdc27 (cell division cycle 27)
- Mbtd1 (mbt domain containing 1)
- Pten (phosphatase and tensin homolog)
- Spef2 (sperm flagellar 2)
- Med14 (mediator complex subunit 14)
- Mycbp2 (MYC binding protein 2, E3 ubiquitin protein ligase)
- Cd81 (CD81 antigen)
- Slc17a6 (solute carrier family 17 (sodium-dependent inorganic phosphate cotransporter), member 6)
- Baz2b (bromodomain adjacent to zinc finger domain, 2B)
- Tti1 (TELO2 interacting protein 1)
- Fiz1 (Flt3 interacting zinc finger protein 1)
- Baz1a (bromodomain adjacent to zinc finger domain 1A)
- Calcrl (calcitonin receptor-like)
- Bmpr1a (bone morphogenetic protein receptor, type 1A)
- Creb3l2 (cAMP responsive element binding protein 3-like 2)
- Fli1 (Fli1 proto-oncogene, ETS transcription factor)
- Asap1 (ArfGAP with SH3 domain, ankyrin repeat and PH domain1)
- Kmt2c (lysine (K)-specific methyltransferase 2C)
- Bzw2 (basic leucine zipper and W2 domains 2)
- Chd1 (chromodomain helicase DNA binding protein 1)
- Ep300 (E1A binding protein p300)
- Tln1 (talin 1)
- Raph1 (Ras association (RalGDS/AF-6) and pleckstrin homology domains 1)
- Qki (quaking, KH domain containing RNA binding)
- Slc35a3 (solute carrier family 35 (UDP-N-acetylglucosamine (UDP-GlcNAc) transporter), member 3)
- Polr2a (polymerase (RNA) II (DNA directed) polypeptide A)
- Hnrnpu (heterogeneous nuclear ribonucleoprotein U)
- Ccnl2 (cyclin L2)
- Mzt1 (mitotic spindle organizing protein 1)
- Sf3b3 (splicing factor 3b, subunit 3)
- Kmt5b (lysine methyltransferase 5B)
- Mboat1 (membrane bound O-acyltransferase domain containing 1)
- Zfp36l1 (zinc finger protein 36, C3H type-like 1)
- Ash1l (ASH1 like histone lysine methyltransferase)
- Stx7 (syntaxin 7)
- Pwp1 (PWP1 homolog, endonuclein)
- Tfg (Trk-fused gene)
- Htt (huntingtin)
- Gabpa (GA repeat binding protein, alpha)
- Tnfaip1 (tumor necrosis factor, alpha-induced protein 1 (endothelial))
- Rb1cc1 (RB1-inducible coiled-coil 1)
- Golt1b (golgi transport 1B)
- Ddx3y (DEAD box helicase 3, Y-linked)
- Cog5 (component of oligomeric golgi complex 5)
- Sf3b1 (splicing factor 3b, subunit 1)
- Snrnp200 (small nuclear ribonucleoprotein 200 (U5))
- Senp5 (SUMO/sentrin specific peptidase 5)
- Brd10 (bromodomain containing 10)
- Ranbp1 (RAN binding protein 1)
- Ago1 (argonaute RISC catalytic subunit 1)
- Kics2 (KICSTOR subunit 2)
- Fam76b (family with sequence similarity 76, member B)
- Chic1 (cysteine-rich hydrophobic domain 1)
- Clic1 (chloride intracellular channel 1)
- Usp14 (ubiquitin specific peptidase 14)
- Epc2 (enhancer of polycomb homolog 2)
- Topors (topoisomerase I binding, arginine/serine-rich)
- Dyrk2 (dual-specificity tyrosine phosphorylation regulated kinase 2)
- Agpat3 (1-acylglycerol-3-phosphate O-acyltransferase 3)
- Sap30 (Sin3A associated protein 30)

microRNA: mmu-miR-467e-5p
